MP_INCREASED_KIDNEY_WEIGHT
Mus musculus, MSigDB 2026.2.Mm, Mammalian Phenotype Ontology

greater weight of the organs responsible for urine secretion

Exact source: MP:0003917

Members (128):
Lrig3, Trex1, Cdkn1b, Xrcc5, Gstk1, G6pc1, Gdnf, Ap4e1, Asb7, Lep, Hp, Il1r1, Sik1, Marveld3, Gabarapl2, Atp5f1b, Mgp, Prep, Ankrd26, Hipk2, Notum, Lhcgr, Adamts1, Apbb1ip, Hmx2,
Grn, Mpv17, Elmod1, Mapkbp1, Lactb, Lyst, Krtap9-5, Gak, Abcc2, Pdgfra, Tcirg1, Lig4, Tmem115, Pkd2, Pkd1, Lipe, Agt, Rdh1, Zzef1, Cav1, Ank1, Myo1e, Mbd6, Lztr1, Spin4,
Nphs1, Klf3, Gja8, Bckdk, Thoc1, Mid1ip1, Chfr, Invs, Loricrin, Hcls1, Lrrk2, Atp12a, Fads1, Fam120c, Wdhd1, Zbed6, Gcgr, Dock11, Gstz1, Faim2, Pdzph1, Fbxo41, Alox5, Cyp11b1, Krt34,
Krtap17-1, Scyl1, Lepr, Cys1, Nphp3, Lcn2, Ezh2, Agl, Rbmx, Spink13, Dguok, Paqr5, Ism1, Caskin2, Bsg, Whrn, Ppargc1a, Siglec1, Upk1a, Pstpip1, Gdf15, Gpld1, Marveld2, Ids, Cdkn1a,
Agpat2, Oca2, Etv6, Fkbp5, Tmem263, Col4a3, Plppr5, Coa6, Cxcr2, Nek8, Xylt2, F10, Aadacl4, Rnft1, Grm6, Clstn3, Plcb1, Fdx2, Rab32, Pkhd1, Trak1, Myo1g, Psmb11, Zmpste24, Alms1,
Dzip1l, Slc3a1, Fabp2
